Organism: Rattus norvegicus
Source: miEAA, GO Annotations indirect mature

microRNAs (1):
- rno-miR-378a-3p

microRNA set: nucleoside binding (GO:0001882)
